# SNAP receptor activity (GO:0005484)

Organism: Homo sapiens
Source: miEAA, GO Annotations indirect mature

microRNAs (740):
hsa-miR-6742-5p, hsa-miR-208b-5p, hsa-miR-4270, hsa-miR-7151-3p, hsa-miR-141-5p, hsa-miR-6727-3p, hsa-miR-449c-5p, hsa-miR-4308, hsa-miR-4661-3p, hsa-miR-6128, hsa-miR-939-3p, hsa-miR-6736-3p, hsa-miR-4486, hsa-miR-4466, hsa-miR-6791-5p, hsa-miR-1224-3p, hsa-miR-3154, hsa-miR-6499-3p, hsa-miR-5681a, hsa-miR-365a-3p, hsa-miR-106b-5p, hsa-miR-4441, hsa-miR-130b-5p, hsa-miR-197-3p, hsa-miR-3667-3p,
hsa-miR-152-5p, hsa-miR-4505, hsa-miR-1976, hsa-miR-214-3p, hsa-miR-3663-3p, hsa-miR-607, hsa-miR-1299, hsa-miR-3150a-5p, hsa-miR-1827, hsa-miR-22-3p, hsa-miR-520a-3p, hsa-miR-708-5p, hsa-miR-7703, hsa-miR-1249-5p, hsa-miR-372-3p, hsa-miR-544a, hsa-miR-15b-3p, hsa-miR-1343-3p, hsa-miR-302f, hsa-miR-515-3p, hsa-miR-302b-5p, hsa-miR-767-5p, hsa-miR-1226-3p, hsa-miR-210-5p, hsa-miR-548aj-3p,
hsa-miR-4787-5p, hsa-miR-4644, hsa-miR-5691, hsa-miR-103a-3p, hsa-miR-548x-3p, hsa-miR-590-3p, hsa-miR-6779-5p, hsa-miR-3187-5p, hsa-miR-3910, hsa-miR-4684-5p, hsa-miR-4468, hsa-miR-1185-1-3p, hsa-miR-5007-5p, hsa-miR-4649-3p, hsa-miR-3612, hsa-miR-302b-3p, hsa-miR-454-3p, hsa-miR-8084, hsa-miR-2117, hsa-miR-3666, hsa-miR-875-3p, hsa-miR-136-3p, hsa-miR-5188, hsa-miR-5191, hsa-miR-5588-3p,
hsa-miR-5690, hsa-miR-1180-5p, hsa-miR-200b-3p, hsa-miR-6742-3p, hsa-miR-4732-5p, hsa-miR-10a-5p, hsa-miR-205-5p, hsa-miR-520a-5p, hsa-miR-3180-5p, hsa-miR-6511a-5p, hsa-miR-296-5p, hsa-miR-1304-3p, hsa-miR-7160-5p, hsa-miR-3609, hsa-miR-3613-3p, hsa-miR-19b-1-5p, hsa-miR-33a-5p, hsa-miR-6846-5p, hsa-miR-5192, hsa-miR-128-2-5p, hsa-miR-7977, hsa-miR-659-3p, hsa-miR-1200, hsa-miR-6810-3p, hsa-miR-3944-5p,
hsa-miR-431-5p, hsa-miR-4482-3p, hsa-miR-6791-3p, hsa-miR-92a-2-5p, hsa-miR-567, hsa-miR-132-3p, hsa-miR-6730-5p, hsa-miR-513b-5p, hsa-miR-939-5p, hsa-miR-519e-3p, hsa-miR-6864-3p, hsa-miR-520g-3p, hsa-miR-378j, hsa-miR-766-3p, hsa-miR-455-3p, hsa-miR-3120-3p, hsa-miR-19b-3p, hsa-miR-192-5p, hsa-miR-4768-5p, hsa-miR-491-5p, hsa-miR-6737-5p, hsa-miR-500b-3p, hsa-miR-6884-5p, hsa-miR-20a-3p, hsa-miR-934,
hsa-miR-4782-5p, hsa-miR-410-3p, hsa-miR-550a-5p, hsa-miR-3150b-3p, hsa-miR-4697-5p, hsa-let-7i-5p, hsa-miR-298, hsa-miR-512-3p, hsa-miR-24-3p, hsa-miR-342-3p, hsa-miR-6086, hsa-miR-519a-3p, hsa-miR-5008-5p, hsa-miR-324-3p, hsa-miR-3152-5p, hsa-miR-4789-3p, hsa-miR-4638-3p, hsa-miR-20b-3p, hsa-miR-6746-5p, hsa-miR-190a-3p, hsa-miR-619-5p, hsa-miR-3714, hsa-miR-8055, hsa-miR-5684, hsa-miR-301a-3p,
hsa-miR-330-5p, hsa-miR-375-3p, hsa-miR-6819-5p, hsa-miR-4776-3p, hsa-miR-3189-3p, hsa-miR-519c-3p, hsa-miR-4677-5p, hsa-miR-4267, hsa-miR-15a-5p, hsa-miR-551b-3p, hsa-miR-1236-3p, hsa-miR-4722-5p, hsa-miR-6769b-3p, hsa-miR-6516-5p, hsa-miR-4708-3p, hsa-miR-6728-5p, hsa-miR-4650-3p, hsa-miR-320a-3p, hsa-miR-3662, hsa-miR-182-3p, hsa-miR-181c-5p, hsa-miR-483-5p, hsa-miR-877-3p, hsa-miR-6793-3p, hsa-miR-5589-5p,
hsa-miR-33b-3p, hsa-miR-3185, hsa-miR-574-5p, hsa-miR-6877-3p, hsa-miR-6133, hsa-miR-1321, hsa-miR-4423-5p, hsa-miR-2682-5p, hsa-miR-532-3p, hsa-miR-5089-5p, hsa-miR-3937, hsa-miR-548g-5p, hsa-miR-6883-5p, hsa-miR-3978, hsa-miR-6804-5p, hsa-miR-4740-3p, hsa-miR-26b-5p, hsa-miR-195-5p, hsa-miR-1343-5p, hsa-miR-6724-5p, hsa-miR-4667-3p, hsa-miR-561-3p, hsa-miR-6784-3p, hsa-miR-208a-5p, hsa-miR-548ae-3p,
hsa-miR-3942-3p, hsa-miR-5701, hsa-miR-6861-5p, hsa-miR-6814-5p, hsa-miR-6512-3p, hsa-miR-548ah-3p, hsa-miR-1247-3p, hsa-miR-488-3p, hsa-miR-4763-5p, hsa-miR-548aq-3p, hsa-miR-100-5p, hsa-miR-513c-5p, hsa-miR-4682, hsa-miR-6860, hsa-miR-4642, hsa-miR-30c-2-3p, hsa-miR-122b-5p, hsa-miR-7855-5p, hsa-miR-382-3p, hsa-miR-6888-5p, hsa-miR-4768-3p, hsa-miR-6811-3p, hsa-miR-6862-3p, hsa-miR-4297, hsa-miR-216a-5p,
hsa-miR-183-5p, hsa-miR-6747-3p, hsa-miR-452-3p, hsa-miR-6892-3p, hsa-miR-4802-3p, hsa-miR-5787, hsa-miR-661, hsa-miR-6815-5p, hsa-miR-92a-3p, hsa-miR-5688, hsa-miR-532-5p, hsa-miR-887-5p, hsa-miR-6893-5p, hsa-miR-27b-5p, hsa-miR-4524a-3p, hsa-miR-5187-5p, hsa-miR-7108-3p, hsa-miR-6084, hsa-miR-6829-3p, hsa-miR-4664-5p, hsa-miR-6842-3p, hsa-miR-6731-5p, hsa-miR-600, hsa-miR-181a-5p, hsa-miR-3920,
hsa-miR-548j-3p, hsa-let-7f-2-3p, hsa-miR-5706, hsa-miR-6859-5p, hsa-miR-6776-5p, hsa-miR-29b-2-5p, hsa-miR-6770-5p, hsa-miR-25-5p, hsa-miR-4799-5p, hsa-miR-4695-5p, hsa-miR-1233-3p, hsa-miR-335-5p, hsa-miR-634, hsa-miR-30e-5p, hsa-miR-302d-5p, hsa-miR-520h, hsa-miR-3664-3p, hsa-miR-6849-3p, hsa-miR-3163, hsa-miR-106a-5p, hsa-miR-6801-3p, hsa-miR-299-5p, hsa-miR-485-5p, hsa-miR-4784, hsa-miR-2278,
hsa-miR-383-5p, hsa-miR-138-1-3p, hsa-miR-4783-5p, hsa-miR-642b-5p, hsa-miR-551b-5p, hsa-miR-4691-3p, hsa-miR-142-3p, hsa-miR-612, hsa-miR-203a-5p, hsa-miR-589-3p, hsa-miR-3137, hsa-miR-365b-3p, hsa-miR-5197-5p, hsa-miR-122-5p, hsa-miR-6802-5p, hsa-miR-6511b-3p, hsa-miR-4263, hsa-miR-593-5p, hsa-miR-27a-5p, hsa-miR-6731-3p, hsa-miR-378g, hsa-miR-100-3p, hsa-miR-6805-3p, hsa-miR-516b-5p, hsa-miR-4487,
hsa-miR-4772-3p, hsa-miR-627-3p, hsa-miR-4320, hsa-miR-2682-3p, hsa-miR-122-3p, hsa-miR-1205, hsa-miR-30c-1-3p, hsa-miR-4709-5p, hsa-miR-383-3p, hsa-miR-3671, hsa-miR-4753-3p, hsa-miR-6831-5p, hsa-miR-1468-3p, hsa-miR-6767-3p, hsa-miR-34a-5p, hsa-miR-4445-5p, hsa-miR-7114-3p, hsa-miR-377-3p, hsa-miR-19b-2-5p, hsa-miR-6873-3p, hsa-miR-4306, hsa-miR-5689, hsa-miR-181d-5p, hsa-let-7f-5p, hsa-miR-3689a-3p,
hsa-miR-6809-3p, hsa-miR-8064, hsa-miR-543, hsa-miR-548aj-5p, hsa-miR-138-2-3p, hsa-miR-6780a-5p, hsa-miR-1272, hsa-miR-3130-3p, hsa-miR-922, hsa-miR-186-3p, hsa-miR-618, hsa-miR-9500, hsa-miR-192-3p, hsa-miR-4295, hsa-miR-6807-5p, hsa-miR-30c-5p, hsa-miR-3143, hsa-miR-103a-2-5p, hsa-miR-7152-5p, hsa-miR-6734-3p, hsa-miR-1252-3p, hsa-miR-6773-5p, hsa-miR-615-3p, hsa-miR-6511b-5p, hsa-miR-301b-3p,
hsa-miR-3927-3p, hsa-miR-29a-5p, hsa-miR-1-3p, hsa-miR-23b-5p, hsa-miR-940, hsa-miR-4789-5p, hsa-miR-185-5p, hsa-let-7e-5p, hsa-miR-6747-5p, hsa-miR-1292-3p, hsa-miR-373-3p, hsa-let-7b-5p, hsa-miR-548al, hsa-miR-129-5p, hsa-miR-335-3p, hsa-miR-449b-3p, hsa-miR-548n, hsa-miR-5011-5p, hsa-miR-136-5p, hsa-miR-4724-5p, hsa-miR-6744-3p, hsa-miR-18a-3p, hsa-miR-4796-3p, hsa-miR-7159-3p, hsa-miR-6781-5p,
hsa-miR-3142, hsa-miR-4252, hsa-miR-149-3p, hsa-miR-20b-5p, hsa-miR-371a-3p, hsa-miR-4651, hsa-miR-2054, hsa-miR-6840-3p, hsa-miR-2115-3p, hsa-miR-382-5p, hsa-miR-377-5p, hsa-miR-4762-5p, hsa-miR-569, hsa-miR-512-5p, hsa-miR-548e-5p, hsa-miR-548aw, hsa-miR-545-5p, hsa-miR-6129, hsa-miR-130b-3p, hsa-miR-548b-3p, hsa-miR-3184-3p, hsa-miR-5581-5p, hsa-miR-3194-3p, hsa-miR-215-5p, hsa-miR-1245b-3p,
hsa-miR-519e-5p, hsa-miR-4641, hsa-miR-7110-3p, hsa-miR-603, hsa-miR-495-3p, hsa-miR-302a-5p, hsa-miR-613, hsa-miR-1245b-5p, hsa-miR-4733-5p, hsa-miR-1228-3p, hsa-miR-4478, hsa-miR-374b-5p, hsa-miR-202-3p, hsa-miR-6788-5p, hsa-miR-1285-5p, hsa-miR-30d-5p, hsa-miR-633, hsa-miR-7113-5p, hsa-miR-4438, hsa-miR-8485, hsa-miR-6130, hsa-miR-6758-5p, hsa-miR-497-5p, hsa-miR-3689c, hsa-miR-5582-5p,
hsa-miR-4433a-3p, hsa-miR-369-3p, hsa-miR-802, hsa-miR-4448, hsa-miR-198, hsa-miR-1910-3p, hsa-miR-302a-3p, hsa-miR-6506-5p, hsa-miR-1296-5p, hsa-miR-19a-5p, hsa-miR-6771-5p, hsa-miR-6839-5p, hsa-miR-6819-3p, hsa-miR-6760-5p, hsa-miR-4697-3p, hsa-miR-4279, hsa-miR-4678, hsa-miR-1285-3p, hsa-miR-597-3p, hsa-miR-1266-3p, hsa-miR-5694, hsa-miR-6858-5p, hsa-miR-4286, hsa-miR-1271-3p, hsa-miR-4488,
hsa-miR-544b, hsa-miR-4766-5p, hsa-miR-6127, hsa-miR-3125, hsa-miR-6825-5p, hsa-miR-4284, hsa-miR-6781-3p, hsa-miR-5189-5p, hsa-miR-212-5p, hsa-miR-639, hsa-miR-130a-3p, hsa-miR-3691-3p, hsa-miR-548ah-5p, hsa-miR-3929, hsa-miR-7515, hsa-miR-3672, hsa-miR-424-5p, hsa-miR-3065-3p, hsa-miR-890, hsa-miR-374a-5p, hsa-miR-6720-5p, hsa-miR-4530, hsa-miR-1257, hsa-miR-4500, hsa-miR-6511a-3p,
hsa-miR-8066, hsa-miR-206, hsa-miR-596, hsa-miR-4793-3p, hsa-miR-15b-5p, hsa-miR-6894-3p, hsa-miR-421, hsa-miR-8057, hsa-miR-1277-5p, hsa-miR-4536-3p, hsa-miR-519b-3p, hsa-miR-513b-3p, hsa-miR-744-5p, hsa-miR-515-5p, hsa-miR-495-5p, hsa-miR-8068, hsa-miR-3157-5p, hsa-miR-4510, hsa-miR-152-3p, hsa-miR-6865-5p, hsa-miR-4757-5p, hsa-miR-8085, hsa-miR-4671-5p, hsa-miR-550a-3-5p, hsa-miR-466,
hsa-miR-873-5p, hsa-miR-6848-5p, hsa-miR-3690, hsa-miR-199a-5p, hsa-miR-548k, hsa-miR-6716-5p, hsa-miR-510-5p, hsa-miR-4445-3p, hsa-miR-558, hsa-miR-34b-5p, hsa-let-7a-5p, hsa-miR-4685-3p, hsa-miR-23a-5p, hsa-miR-508-5p, hsa-miR-4458, hsa-miR-4314, hsa-miR-200c-3p, hsa-miR-6847-3p, hsa-miR-6869-5p, hsa-miR-561-5p, hsa-miR-3124-3p, hsa-miR-3150b-5p, hsa-miR-6754-5p, hsa-miR-4324, hsa-miR-924,
hsa-miR-155-5p, hsa-miR-193b-3p, hsa-miR-759, hsa-miR-4423-3p, hsa-miR-148a-3p, hsa-miR-194-3p, hsa-miR-6867-5p, hsa-miR-4480, hsa-miR-658, hsa-miR-4446-5p, hsa-miR-6499-5p, hsa-miR-4786-5p, hsa-miR-6514-3p, hsa-miR-520d-3p, hsa-miR-1825, hsa-miR-608, hsa-miR-3646, hsa-miR-181b-5p, hsa-miR-4292, hsa-miR-6787-3p, hsa-miR-4313, hsa-miR-6813-3p, hsa-miR-548av-5p, hsa-miR-17-3p, hsa-miR-16-5p,
hsa-miR-5692a, hsa-miR-4698, hsa-miR-505-3p, hsa-let-7g-5p, hsa-miR-6072, hsa-miR-1237-5p, hsa-miR-302e, hsa-miR-3925-3p, hsa-miR-5692b, hsa-miR-4428, hsa-miR-3679-3p, hsa-miR-6728-3p, hsa-miR-26a-2-3p, hsa-miR-1286, hsa-miR-411-5p, hsa-miR-761, hsa-miR-7160-3p, hsa-miR-548q, hsa-miR-3919, hsa-miR-548at-5p, hsa-miR-4457, hsa-miR-3916, hsa-miR-3200-3p, hsa-miR-548am-3p, hsa-miR-3116,
hsa-miR-4722-3p, hsa-miR-7847-3p, hsa-miR-4793-5p, hsa-miR-4273, hsa-miR-6797-5p, hsa-miR-520b-3p, hsa-miR-942-3p, hsa-miR-148b-3p, hsa-miR-647, hsa-miR-30a-5p, hsa-miR-4662a-3p, hsa-miR-4312, hsa-miR-5004-3p, hsa-miR-3178, hsa-miR-219b-3p, hsa-miR-6808-5p, hsa-miR-4443, hsa-miR-214-5p, hsa-miR-7156-5p, hsa-miR-19a-3p, hsa-let-7c-5p, hsa-miR-6811-5p, hsa-miR-6753-5p, hsa-miR-6763-5p, hsa-miR-548x-5p,
hsa-miR-1225-3p, hsa-miR-6783-3p, hsa-miR-548f-5p, hsa-miR-5692c, hsa-miR-675-5p, hsa-miR-6500-3p, hsa-miR-6836-3p, hsa-miR-204-3p, hsa-miR-6878-3p, hsa-miR-150-5p, hsa-miR-551a, hsa-miR-6812-5p, hsa-miR-4643, hsa-miR-98-5p, hsa-miR-6739-3p, hsa-miR-6501-5p, hsa-miR-514b-5p, hsa-miR-4733-3p, hsa-miR-6852-5p, hsa-miR-1255b-2-3p, hsa-miR-3689b-3p, hsa-miR-578, hsa-miR-3175, hsa-miR-6873-5p, hsa-miR-3941,
hsa-miR-718, hsa-miR-6757-5p, hsa-miR-3928-3p, hsa-miR-125b-2-3p, hsa-miR-3668, hsa-miR-4485-5p, hsa-miR-4739, hsa-miR-4422, hsa-miR-670-3p, hsa-let-7d-5p, hsa-miR-1295b-3p, hsa-miR-4646-5p, hsa-miR-124-3p, hsa-miR-199b-5p, hsa-miR-605-3p, hsa-miR-576-5p, hsa-miR-877-5p, hsa-miR-526b-3p, hsa-miR-4663, hsa-miR-1273h-5p, hsa-miR-367-5p, hsa-miR-4291, hsa-miR-6809-5p, hsa-miR-6871-5p, hsa-miR-4728-5p,
hsa-miR-6778-3p, hsa-miR-216b-3p, hsa-miR-93-5p, hsa-miR-6817-3p, hsa-miR-3529-3p, hsa-miR-6501-3p, hsa-miR-153-5p, hsa-miR-1184, hsa-miR-874-5p, hsa-miR-3150a-3p, hsa-miR-29b-1-5p, hsa-miR-30b-5p, hsa-miR-1267, hsa-miR-302d-3p, hsa-miR-519d-3p, hsa-miR-3158-5p, hsa-miR-6856-5p, hsa-miR-3160-3p, hsa-miR-670-5p, hsa-miR-1250-3p, hsa-miR-4689, hsa-miR-6752-3p, hsa-miR-6838-5p, hsa-miR-101-3p, hsa-miR-8054,
hsa-miR-6891-3p, hsa-miR-6785-5p, hsa-miR-18a-5p, hsa-miR-4254, hsa-miR-4731-5p, hsa-miR-9-5p, hsa-miR-744-3p, hsa-miR-1185-2-3p, hsa-miR-4307, hsa-miR-6818-5p, hsa-miR-5093, hsa-miR-2355-5p, hsa-miR-4756-5p, hsa-miR-3922-5p, hsa-miR-3156-5p, hsa-miR-5579-3p, hsa-miR-17-5p, hsa-miR-5100, hsa-miR-3145-5p, hsa-miR-331-3p, hsa-miR-4723-3p, hsa-miR-3202, hsa-miR-4533, hsa-miR-4294, hsa-miR-3677-3p,
hsa-miR-4524b-3p, hsa-miR-6865-3p, hsa-miR-4287, hsa-miR-7-5p, hsa-miR-6089, hsa-miR-2861, hsa-miR-520c-3p, hsa-miR-660-3p, hsa-miR-20a-5p, hsa-miR-342-5p, hsa-miR-30b-3p, hsa-miR-128-1-5p, hsa-miR-381-5p, hsa-miR-6832-5p, hsa-miR-1229-3p, hsa-miR-429, hsa-miR-520e-3p, hsa-miR-5700, hsa-miR-7161-3p, hsa-miR-26a-1-3p, hsa-miR-6769a-3p, hsa-miR-3924, hsa-miR-6878-5p, hsa-miR-326, hsa-miR-7156-3p,
hsa-miR-650, hsa-miR-302c-3p, hsa-miR-665, hsa-miR-6833-3p, hsa-miR-3619-5p, hsa-miR-641, hsa-miR-1913, hsa-miR-18b-5p, hsa-miR-3183, hsa-miR-525-5p, hsa-miR-107, hsa-miR-5186, hsa-miR-144-3p, hsa-miR-153-3p, hsa-miR-4710
